ovary (part 1 of 2)
Homo sapiens, Harmonizome dataset TISSUES Text-mining Tissue Protein Expression Evidence Scores

One of the typically paired essential female reproductive organs that produce eggs and in vertebrates female sex hormones. (BRENDA Tissue and Enzyme Source Ontology, BTO_0000975)

Set type: tissue
Association: protein-tissue associations from automated text-mining of biomedical literature
Measurement: association by text-mining

Genes (4162):
GNRH1, FSHR, AMH, HSD3B1, GDF9, IGF1, PGF, LHCGR, BMP15, DHFR, CYP19A1, INHA, STAR, FOXL2, ESR1, INS, FST, PRL, ADCY2, PGR, TP53, NR5A1, APRT, ERBB2, ZP3,
ESR2, INSR, SRY, BRCA1, CASP3, AKT1, HPRT1, DMRT1, IGFBP2, ADGRL1, CBARP, EGFR, TGFB1, AR, ZP4, BAX, HSD17B6, SHBG, IGFBP3, FN1, ZP2, AKR1C1, PLG, POMC, HSD17B1P1,
EREG, ALB, PCNA, GNRHR, MGAT5, AREG, SOX9, AFP, NOBOX, SCARB1, PTGS2, IFI30, ERCC2, LEP, TSHR, NR0B1, PRLR, KRT7, ZP1, BRCA2, ALPP, FIGLA, ALPG, AMHR2, ALPL,
CYP17A1, CYP11A1, HAS2, IGFBP1, LDLR, FURIN, HRAS, GJA1, GHR, PIWIL1, WT1, SRC, KRT20, PARP1, TNF, TF, FGF2, KITLG, ERCC1, CALM2, PLAT, CALM1, IRS1, CALM3, MMP2,
CDH1, GLB1, VEGFA, TNFAIP6, CHRFAM7A, SULT2A1, SLC35A1, PTEN, CCND2, BMP6, PTGFR, GSTA1, SOD2, CAT, OXTR, NR5A2, IGFBP5, GSTA3, GSTA4, OPRM1, GSTA2, BCL2L1, FDX1, ADRB2, TOP1,
DNAH8, FGF1, IGHV3-30, AMFR, STRA8, GATA4, ODC1, AHR, ANXA5, DAZL, IL1B, KCNQ1, TIMP1, IGF2, CYP2B6, PNOC, DECR1, KRAS, VWF, HSPA4, INSL3, PAPPA, IGFBP4, DNTT, CCNB1,
TSPO, PLAU, KCNQ2, KCNE1, PAGR1, CD46, RNASEH2A, CHRM2, CD44, PLA2G1B, ADCYAP1, MMP9, ERVW-1, SMAD2, NLRP5, FASLG, CALB2, PAEP, CASP8, OPRL1, GH1, CSH2, BMPR2, GNRH2, RSPO1,
CSH1, NPC1, FSHB, MTOR, HSD17B1, SST, F2, ADAMTS1, HMGCR, EDN1, JUN, BIRC5, OSBP, MVK, G6PD, SLC2A1, CDK1, CD55, GP9, IGF1R, MAPK3, LEPR, CCND1, ABCB1, MGAT1,
MUC1, BMPR1B, FOS, REN, PEX2, ADGRL3, MLH1, RPS14, IGF2R, CASP9, CFTR, TIMP2, AMBP, SEBOX, NRAS, ACTG1, BMP4, FOXP2, NGF, BTC, PDE3A, LPA, STC1, CHRM3, POR,
MSH2, ACTB, PLEK, GAPDH, PIK3CA, CDKN2A, HSD3B2, PGRMC1, CDH2, ECE1, KISS1R, PEX14, APOA1, LGALS7, VIP, SUCLG2, PTGER4, KNG1, NPS, CDK4, DIRAS3, EDNRA, CDK2, SDC2, STAT3,
M6PR, GPX1, GHRH, RAD51, PTGS1, ACP3, ABCG2, INHBB, MCM8, XIAP, KCNA5, B4GALT6, CSN1S1, FLT1, FOLR1, CD36, NPY, CYP1A1, COPE, NR3C1, ABCC2, XRCC1, CYP1B1, SCARB2, JAK2,
ZHX2, PRKDC, CDX2, GPX5, TUBA1A, TNFSF10, F8, TGFB2, MBTPS1, GPX4, GPR3, WFDC2, COASY, TAC1, CTNNB1, CREB1, GHRL, MGAM, CYP26B1, INHBA, ITGB3, KCNQ4, TFRC, EEF2, APOE,
MSH6, TRPV1, GRB2, CTSL, ADRB3, TERT, KCNQ3, HS3ST1, VLDLR, SSTR2, TPO, SSTR1, CTSD, TG, FRY, ACVR1B, PTPN11, DPAGT1, GREM1, BCL2, DRD3, IL6, PTPA, POU5F1B, ZAR1,
POU5F1, H3-3B, H3-3A, FUT7, PPARG, FUT8, LPL, OVGP1, ACE, SELPLG, GNAQ, KCNE2, CHPF, DPM2, ACVR2A, OXT, ENGASE, CDKN1A, GATA6, H3-7, TRPC6, HSP90AA1, MGAT4C, FOXO3, NOTCH1,
CANX, CD4, SOHLH2, IL1A, TRPC3, FUT5, DICER1, ERCC3, NOS3, HIF1A, AKR1C3, ERBB3, CYP51A1, TXN, ABCB11, FOLR2, CDKN1B, CYTL1, CNR1, FUT6, MUC16, TACR1, SERPINC1, ITGA2, MSLN,
PLA2G4A, NANOS3, SCP2, XRCC3, OLR1, ABCC3, PRKAR2B, RHCG, PTDSS1, FGF9, NANOG, OPCML, VCAN, SELE, GNA15, H2AX, HSD11B2, MNX1, PPIG, AKT2, TLR4, MGMT, KCNC1, BMP7, PTPN3,
GNA11, PAX8, CTSB, ERBB4, BMP2, LARS1, ERCC4, DACH1, KDR, KISS1, SOHLH1, HBEGF, SELP, ZFPM2, ADRA2A, VIPR1, KCNH2, PTGES, HSD11B1, TACR3, RB1, SCTR, SYCP3, NOL3, CD79A,
RHO, CD86, RPS6, CD59, ANGPT1, RPS6KB1, H1-8, SYP, FUT9, NTM, TIMP3, PTDSS2, SLC25A17, TACR2, FUT3, CAV1, XRCC5, MAPT, FUT4, CDC42, PEX26, ASNS, HSPE1, P4HB, DPH1,
TNFRSF1A, ST6GAL1, OTP, COG1, HRH1, ARRB1, SMAD4, MOGS, SLC5A5, CRH, LHX8, PTGER2, NTS, CALR, EDN2, TNFRSF14, IL2, PROK1, KIF23, CD9, CLDN3, PXN, MAEL, ZNF77, ADK,
CXCL8, SSTR5, GART, ANGPT2, LGALS4, B4GALNT1, LTB4R, CHRM5, LGALS1, DNMT3B, PCSK6, NECTIN1, CARD17P, ITGA2B, ADIPOR2, GALT, NME2, APOB, ABCC1, FGF7, DLEC1, FTH1, ACKR1, MDM2, CEACAM6,
MARS1, EEF1A1, LPAR2, SPTLC2, RAC1, PTGER3, AGTR1, PEX1, ADIPOR1, EEF1A1P6, GHRHR, ENO2, RAC3, RGS4, GUSB, SMAD3, NANOS2, PSMC6, DPM1, ANK1, EPO, TLR2, MIXL1, MAP4, ADORA3,
CERT1, PTAFR, GPER1, NPFF, CAD, LIPE, TRH, ATIC, PTPN12, SCAP, KCNE3, GNAS, GHSR, PEX6, MCHR2, MYC, SLC35A2, SERPINA6, SCN5A, MAPK1, HTR1A, OOSP1, DRD2, FTL, KLK6,
ACVR1, SEM1, AGT, KAT5, CLDN4, APP, SPAM1, HSD17B3, DNMT1, NKX2-1, RBMS1, MDK, PALS2, IFNA1, ABCA1, ARF1, GSK3B, SLCO1B3, EIF4E, CD34, NECTIN2, CCK, MCHR1, AMER1, FMR1,
ITGB6, LPO, DCK, EPCAM, ITGB7, ARID1A, MMP1, TGFBR2, TGFBR1, GRM4, GRM1, YBX2, GBA1, HNF1B, ITGB8, SLCO1B1, GJA4, GLUL, SERPINE1, CSNK2B, COL18A1, ICAM1, LOX, EIF3A, FGFR1,
FGFR2, HBA2, GRM2, NMU, CCL2, IGFBP6, PHGDH, NR4A1, HS3ST5, PSEN1, SREBF2, PLA2G6, ADRA1B, RPL19, PDGFB, BCL2L11, FUT2, FPGS, SULF1, EPHX1, DHRS9, ADAM17, NME1-NME2, GSR, PHB1,
SMUG1, PLAUR, SULT1E1, SMAD5, MMP10, HPSE, LHB, LRP8, PPARA, TRIM61, LDHA, USF2, KCNA1, PLD2, CEL, SRD5A1, KLK10, CCKAR, CCR5, EIF2AK3, DDIT3, FOXM1, PTPRD, BSG, MC2R,
IDUA, PEX12, EGR1, P2RY2, CSF2, KCNJ2, HTRA1, PSG8, HSP90B1, HBA1, MMP14, NPPC, HSPA8, DNMT3A, ERCC5, PSENEN, WWOX, CCKBR, TARS2, MPG, RGS2, CDH5, LHX9, ANPEP, NMUR1,
MUC2, ADRA2C, ZNF217, NPPA, XRCC4, GCG, NPM2, FTSJ1, IRS2, LIF, PTHLH, BECN1, GPR12, GSTM2, PIDD1, PPP2R1A, SERPINB1, SMPD1, FOXO1, RXFP2, LCAT, HDAC9, EEF1A2, PDGFRB, ARF6,
GRK2, VAMP3, TBP, GSTP1, TAP1, MAPK14, CDSN, NQO1, ACR, THBD, HARS1, CNTN5, ATP7A, ACHE, MAP2, PRSS23, NARS1, ASIC1, HEXB, MCRIP2, EIF5A, FBN3, BNC1, FANCD2, NCAM1,
CYP21A2, ETFA, MCM7, ATM, SRSF1, F3, ADRB1, IDH2, CALCA, ANTXR1, PEX5, ITGB2, AKR1B1, NLE1, GOT2, DHH, MMP7, SPO11, ADGRE2, NBPF10, ITGB4, DNASE1, DPP4, IARS1, NR6A1,
PTPN1, MKI67, CSF1R, PADI6, NPR1, EDNRB, MMP19, ARSH, CYP11B1, PROM1, DDX47, MC5R, BICD1, GAL, ARRB2, FGA, TWNK, MET, IFNB1, IFNG, SPARC, MADD, HPR, PRNP, THBS1,
MGAT2, XRCC6, PTK2, HAT1, KLK13, KLK1, MGAT3, TPM3, ADCY6, ZGLP1, HMGCS1, DBT, FCGR1A, CEP135, SERPINE2, ADRA1A, SDC1, FABP6, XRCC2, PMS2, HCRT, LGALS3, IFNW1, CPEB1, DPM3,
CTSS, BMPR1A, HRH2, CBR1, GCGR, SOX8, DPP6, NTF4, GUCY2C, CYP2A13, GYPC, UCN, STK11, PTGDS, FGL2, ONECUT3, BCL2L2, EIF2S1, CILK1, MAN1B1, LAP3, CTSA, AURKA, SLC10A1, LYZ,
PER2, RAC2, NISCH, CENPW, KCNE4, CXCL1, RYR1, GCNT1, MUC5B, ZFY, ITGA4, CD58, RBP1, MCM2, H2AC18, H2AC19, PAQR7, HOXA10, FPR1, HTR1B, SFRP4, VCL, SLCO2B1, HEXA, GPC3,
WNT5A, SALL4, ITIH4, TRIM40, FANCG, CBL, SCN4A, PIWIL2, VCAM1, GRB14, GPIHBP1, CHGA, PDGFD, PDYN, EPS15, DDX4, GLA, KCNAB1, MLANA, AVP, ACD, TYRO3, RET, UBXN8, HSPD1,
SOX2, TACSTD2, STAT5A, HP, PLIN2, PTH, CEACAM1, APAF1, F7, STS, BLTP1, SERPINB6, PEX11B, H2AC20, CCNE1, ACE2, DNM2, BDKRB2, DHPS, JAG1, NMUR2, GOLPH3, DNMT3L, CYP2A6, PISD,
TGFB3, RXFP1, EPOR, OTUB1, ST3GAL1, SLC35C1, SP1, FOXB1, ADRA2B, LCK, KRT5, ADM, DSPP, UGCG, CASP7, GDF5, PAM, MMUT, COLEC12, SERBP1, GADD45A, ADORA1, DAB2, THY1, BDNF,
B2M, PYY, PIP, MAP2K1, PLK4, CD99, SLCO2A1, TNS1, GGCX, XPA, HORMAD1, SPP1, PGAP3, ARF3, CYCS, ETV4, OR2AG1, CR1, LIG4, PGRMC2, TIMP4, OAZ1, ADSS2, H2AC8, H2AC4,
PLCG1, ALG1, IL2RA, SERPINB3, MARK2, KCNMA1, LRP5, ERV3-1, HLA-B, RACK1, UBE2H, LTF, CD80, KCNJ3, CYP1A2, FASN, APLNR, CSN2, SLC39A9, PTS, UGT1A9, NAMPT, XBP1, CCN2, RASA1,
AVEN, ST3GAL4, HLA-G, GMDS, LY96, PROK2, AHRR, ABCB6, HRH3, ECE2, CFLAR, CYP11B2, ABCC6, PDE4A, TICAM2, INSRR, TSHB, TRPA1, F2R, SLC35H1, FAM110C, KCNE5, TFPI, XPC, DIABLO,
PTCH1, ERF, SLC8A1, SLC46A1, MC4R, GLP1R, IGSF1, NOG, MELTF, TRPC7, NRIP1, APPL1, LIG3, PCSK7, AKR1C4, HMGA2, ITGAV, MARCO, RDH16, HPGDS, CP, AARS1, SLC2A8, UTS2, SELL,
NSF, RLN3, NPC2, KRT8, CRHR1, PLD1, NFIB, H2AC14, H2AC7, EIF4EBP1, FDXR, TMPRSS15, H2AC12, ASTL, H2AJ, PKM, ALCAM, CCR1, DCN, FSCN1, KLK9, EIF4ENIF1, EZR, AKAP1, MACROH2A2,
ITGB1, NTSR1, SMARCA5, H2AC17, ITPR1, MDH2, H2AB1, SERPINA4, H2AZ2, RPIA, H2AB2, HLA-A, H2AC11, ANG, RPL24, THEMIS2, CEBPB, SLC31A1, FOLH1, NT5E, AMD1, NID1, INSIG1, SERPINB12, ZFYVE9,
PCNT, RRAS, ASPN, DDX19B, FANCL, PLOD2, ITGB3BP, BCHE, SSTR3, KCND3, ST3GAL3, CHEK1, SSTR4, FERMT2, CASD1, SPRY1, SLC22A6, PIK3CB, CYB5A, RAD51C, PCYT1A, FARP1, PIP5KL1, MPO, MGARP,
HNF4A, PDE4D, LATS1, PON1, NUCLEOLIN, S100A6, AGPAT4, PGAP1, GRP, SKP2, KLK4, LAMP1, BUB1B, ABCC4, HTR1D, SLC22A5, CHIA, CYP3A4, EIF4E1B, PEX5L, ITPR3, CXCL12, RFPL4A, NPFFR2, ANXA2,
CIRBP, PAQR8, NDST1, UGT1A4, ZMPSTE24, SHMT2, HPX, SREBF1, ZNF474, TSC2, ZKSCAN7, PPY, HMGCS2, SPTLC1, MACROH2A1, TGOLN2, ARAF, NF1, NINL, SMAD7, CHRM1, MBL2, MPDU1, SCARF1, CTLA4,
GAA, MDH1, BIRC2, SLC6A1, ID3, MMP3, MX1, PIP5K1A, TESC, CCNE2, UPK3A, THPO, PGK1, COL4A1, FPR2, FGF4, ACAT1, TOP3A, PENK, WEE2, NFKBIA, MME, MPIG6B, EEA1, TPM1,
STC2, CASP2, LNPEP, FGF10, LTA4H, B3GALT4, PTTG1, SMCO4, ZNF44, SH2B2, SERPINA5, MSMB, ARF5, PDPK1, OPRK1, TNFRSF1B, ADAP1, RBSN, DMC1, ERCC6, RCC1, CTRL, ABCA2, SYCP1, SALL2,
GPI, OGFR, OSBPL2, STAT1, ADA, NDUFAB1, GOT1, STRBP, PFKP, DRD4, CUL5, KLK7, PPAT, GGT1, STAU1, FBH1, GXYLT2, PUM1, PEX11A, JAG2, NR3C2, TPP1, RBMS2, ADSL, SCD5,
NPTXR, EXOC1, ITGAM, HCCAT5, TBXA2R, TRIM37, CXCR4, NAGLU, CACNA2D4, SPA17, KLHL2, USF1, ADAMTS2, HNF1A, GCNT4, MAN1A1, NGFR, TH, LRPAP1, PIK3CG, SMARCA4, MBP, DMRT2, CERK, SCGB2A1,
VDR, PCLAF, UGT1A1, DLD, BLMH, FDFT1, HCN4, STAT5B, ACVR1C, PLAGL1, GPR34, DMRT3, MVP, ID1, GCNT2, SDC4, ENPP2, UTS2R, NR2F2, BTG4, PRKD3, SIGLEC7, TARS1, FERMT3, TSPAN16,
TYMS, TMSB4X, NEK3, S1PR2, B3GAT1, TUBB, XYLT1, ENO1, ADCY10, PRSS8, COMT, SLC22A2, PEX11G, FSTL3, IL5, AURKB, HMGA1, PIP5K1B, PDGFRA, FGFRL1, PLK1, IGLV2-23, GALNT12, NAGA, RHBDF2,
OR8B3, GXYLT1, ACTR6, UGT1A8, UGT1A5, OBP2A, XXYLT1, NFIA, ALDH3B1, CHRM4, FNDC3A, PARP3, SLC20A2, ATP7B, PIP5K1C, FZD4, CYP2E1, SQLE, OXER1, RPL15, LIG1, EDN3, SMAD6, IL4, F9,
PRP4K, CHD4, DYRK1A, DROSHA, GNPAT, ITGA5, DPH2, ISG15, PLTP, AIRE, PHEX, BAMBI, PLIN1, MLNR, B4GALT1, PLOD1, A1BG, LTBP1, CDKL1, SYK, FBLL1, CRY1, PRADC1, DLL1, TFPI2,
TLK1, ACOT7, KCNK9, FDPS, HSF1, EZH2, CDK6, GLI1, NLRP9, PITX2, NFIC, CCL13, RAP1GAP, UBE2A, RXFP3, CNTLN, TAT, GPR87, OGT, DOLK, NFIX, MARCKS, LDLRAD4, AQP1, GAGE1,
CTPS1, ILK, HGF, EPHA2, C3, NOTCH4, HDAC1, YY1, RUFY1, CREM, WDFY2, NR2C2, IRF2, FYN, KCNJ11, FBLN1, PRKCI, MAP3K20, FBXO5, GALK1, ABCD3, GAGE12I, CYP7A1, UGT1A7, H4C3,
H4C2, H4C1, H4C6, H4C5, H4C4, H4C12, H4C11, H4C9, H4C8, PRLH, H4C15, RBM17, LGR4, CD68, RAP2B, H4C14, PGS1, ZNF629, FGF8, ZNF763, RAB1B, ZNF501, MIR21, KLK14, H4C13,
H4C16, CASP6, CREBRF, FOXD4L4, CRABP2, CCNG1, OSGEP, AOC3, SAR1A, GPR83, ZNF569, UGT1A10, PLK2, TDRD6, AHSG, SCD, SLC2A12, BCL2L10, FBN1, NRG1, SP6, FETUB, NAXD, SOX3, UBB,
PYGL, CD47, MSH4, GGTLC2, BOK, SPTB, GGT2P, STK4, KRTCAP2, PDPN, PYGM, CTSC, TSPAN11, ROS1, UTP14A, KLKB1, MMD, TAF8, PLCZ1, TGFA, DNAJC15, HSPA5, CDC25B, PEX16, ST8SIA6,
DAG1, MC1R, PTN, RARS1, ACVR2B, NDST2, TPI1, CSK, RGS11, HCN2, BACE1, CYP26A1, HAS3, GPC1, PRF1, NOTCH2NLA, SIGLEC9, PPP4R4, LTBP3, PLCB1, CLU, ALDH7A1, UGT1A3, HK1, RASSF1,
PEX3, BCKDHB, FAT2, ADAMTS16, SIRT1, ASZ1, SLK, NOTCH2, SLC6A4, ERN1, MAP4K5, CIB1, CTNNBL1, RPS27A, FOXJ2, POTED, POTEB, MIR3118-1, GDF3, PYGB, CARTPT, DAZ1, CDC25C, MIR22, NCSTN,
CRABP1, SIRPA, MECOM, TMSB10, IRX6, LTBP2, KCNQ5, NAPSA, CD24, SLC18A2, HPN, SPTA1, TLR1, CLUH, HPGD, DDX24, PREP, CETP, CRK, ADCYAP1R1, ADAMTS19, CCL3, NPB, SPATA7, MTRF1,
HIRIP3, GLG1, SRD5A2, VEGFC, GRN, ORC5, GAST, S1PR4, TYMP, LGR5, FLNA, SPRY2, NOSIP, RAB22A, LPAR4, ANOS1, SCGB2A2, PRC1, SYNGR2, DAZ2, ZNF436, RAD51AP2, CCT3, CYTH1, SERPINF2,
RPS6KA2, BCL6B, KCNA4, JAK1, RNPS1, KLF10, CXCR2, ABCG1, TCEAL7, FSCN3, ATF4, ARHGAP1, MAPK8, ST8SIA2, ARNT, SAT1, PON3, TTR, SIRT6, RAB5C, ANXA4, PDE8A, PRDX3, SPON1, PGC,
RAB3D, PTK7, MIR1273D, LYVE1, HYAL1, HTRA2, INSL5, WASF3, RETN, RALA, RARRES2, SCG5, GATA2, GPR149, S1PR3, PRKN, HDAC2, JUP, PILRA, ABCF2, QRFPR, IFITM2, MMP25, CBX2, CD40LG,
FSCN2, ANTXR2, HDLBP, TRHR, COIL, SMAD1, RNF138, CETN2, PPIA, RXRA, MIB1, GADD45G, DMRTA2, LIPG, TNFRSF10B, BID, LRRC34, DHFR2, ALDH1A1, DPP10, EIF6, TMEM245, MGP, PEMT, ADCY7,
RAPH1, HMBS, ARHGAP32, CES1, SNRPN, RPL10A, PRKY, ZNF461, PC, ALDH3B2, HDAC4, BGLAP, TPBG, SCGB1D1, INPP5A, ESRRA, PIK3C3, XYLT2, MAN2B1, KCNJ5, OSBPL9, PTPRM, AKR1B10, B3GAT2, GRIN2B,
STAB2, FZD1, MYB, SHH, VPS11, GCLC, PAQR5, PDZK1IP1, CSF1, SLC16A14, MAP2K3, IL3, GPR135, RGS6, HGFAC, KCNH6, PRAF2, MTTP, MRPS7, ABCB4, APOA2, STARD13, L1CAM, SOAT1, UBC,
SHB, TGFBR3, CFI, KLK5, NME4, NME3, FHL2, CTCFL, POLI, CMKLR1, KCNA2, SPINK1, C4B, RGS16, SLC26A8, INSIG2, CYS1, PAICS, CXADR, CEACAM5, SLC35F1, THRA, QRICH2, CCNA1, SLC35A3,
CDIPT, RAMP2, FGFR3, BCAN, KTN1, OSGIN2, CYP2J2, PLEKHB2, PROKR2, S100A10, MAF, DRAM2, ELANE, STX6, PLCD1, CPA2, B4GALT7, TRPC1, DES, BMP1, ADRA1D, PEX19, RANBP9, USP44, RAB8A,
ADAMTSL1, HLA-C, SPSB4, TLR5, KLK3, CAMK2B, CASR, UBE2T, TTYH3, AQP11, FUT1, AFM, MRC1, RLN2, ATP6AP2, HTRA3, ITGA6, NOTCH3, GM2A, FRRS1L, PPP4C, NAT2, ADAM19, IRX3, SLC39A6,
PIM3, PARD6A, SFTPB, RBBP7, ALDH3A2, RPL8, GNAZ, UBA1, MC3R, MYO5A, WEE1, CCR2, TRIM25, CDC25A, UGT1A6, GCLM, DGAT2L6, ALK, BAD, AQP4, ENTPD3, CDR2, SLC2A4, F11R, GRM5,
GTF3A, ANXA3, SNRPF, ATP2B2, PTGES2, CALD1, CD63, BRMS1, CDH13, IL6R, ADCY3, ETS1, SEMA4D, BORA, CCL8, SLCO4A1, MSMO1, COX5A, ST8SIA4, RDH12, PARP2, ADCY1, FADD, IHH, SPMIP9,
TEX35, BARD1, BANF1, HSP90AB1, OOSP2, DBI, DUSP29, GPX3, DENND2B, ZEB1, RSF1, RHD, BRMS1L, ADCY9, BIRC3, MLKL, NPFFR1, SMARCE1, SHMT1, PAPSS1, RNASE1, USP9X, MYOM1, AGER, CCL5,
ANXA6, IRF1, CRHR2, TLN1, AGPAT2, PAX2, KLK11, CTSK, EIF2AK1, ZNF654, XPO1, ARHGAP19, FXYD5, RAD51AP1, NOCT, VASH1, ZNF135, CRP, CCDC91, PVR, HOOK2, GFAP, EPHX2, STAB1, ACTR5,
CYP2U1, UBE2E3, SLC1A5, TRPM8, NEK2, CD40, RUNX1, ASMT, RBP2, TOX, B3GALT1, PNPLA2, GNE, GUCY1B1, APOH, SCN8A, PER1, HSD17B4, PRR15L, GDNF, SUMF1, PIGL, SPN, IRF6, TMEM11,
AKT3, TMEM132D, AP2M1, UBE2K, ST14, FAIM, LSM14A, MMP13, CYSLTR2, GALR2, MRS2, GABARAPL1, ADCY4, PSG9, MNT, ROBO1, CCNA2, IL10, ACSBG1, SERINC5, SRD5A3, NLRP14, ID4, ANXA1, CHSY3,
NHERF1, SLC22A1, SYNJ1, MT2A, ALAD, MANBA, SIRT5, GLUD1, PMVK, PLXDC1, LYN, RFC3, MMS19, INSL6, AQP3, REL, EHD1, GLUD2, CCR3, CXCR1, SRI, PTBP1, TNFRSF21, ERICH1, E4F1,
NTRK2, HAND2, H2BC26, H2BC18, HOXA4, MIRLET7B, RGS19, H2BC9, PDE5A, SCRN1, H2BC5, FANCI, CDC45, VIM, PHB2, GNRHR2, PCDHB3, PRICKLE4, HAPLN1, C3orf38, TGM2, SIRT7, SCN3A, PLA2G2D, ITPKA,
SLC19A1, EWSR1, LHFPL1, COG2, CDR2L, RPL32, H2BC1, TMPRSS3, PRSS53, SOX30, TNK2, AZU1, NR2F1, PLPP3, CCND3, EXOSC8, MAGEC1, FANCA, GIP, KIT, SRM, KRT18, OGA, ABCB8, TERF1,
SIRT3, BMI1, POMZP3, ALOX5, DCTN1, PDCD4, ALG11, DBF4, DLK1, FRZB, CORT, VCP, TSPY1, KCNN3, RPSA, PLA2G2A, TPD52L1, SERPINB11, NTF3, GRPR, CLEC3B, LTA, DNAJC10, MMP11, SLC45A2,
LAMP2, HMGB2, PPP1R12A, AMPH, PPP2CB, NCOA2, CCN1, SAG, ZNF112, NAT1, CAST, SFTPD, PTCH2, ARHGAP18, PDE7A, MTHFD2L, APBB1, PRKG2, DYRK1B, SHC1, H2BC7, H2BC4, PRRC2A, HCK, CPB1,
AKAP13, TOX2, CD22, PIGM, HNRNPC, DDOST, CHEK2, PPEF1, ESRRB, HSD3B7, CRIPTO, MAN2A1, PPP1R8, TIMELESS, RUNX2, YARS1, DAD1, CTSF, TNC, HSD17B2, TYR, GPR68, PGBD5, ACAT2, LEPROT,
SMO, CACNA1C, GP2, ABCA7, RBM34, CLEC3A, SGK1, PCSK2, MCF2, H1-2, WDR25, TLK2, CD48, MYO6, TATDN2, ERG, GABARAP, CSNK2A1, PTGES3, TJP1, CDKN1C, CLDN5, TAFAZZIN, SDHA, SPAG8,
GYPA, KCNC4, SLC2A5, SKP1, GRK1, GTF2H1, ACTA1, MT-ATP8, PPP1CA, HAS1, ADCY5, CST4, KCTD2, RBL2, FKBP10, JUND, BPI, DGCR8, AANAT, FCGR2A, B3GLCT, PRAMEF20, COG5, GTF2A1, NCOA7
